# hereditary spastic paraplegia 78

Organism: Xenopus tropicalis
Source: Alliance of Genome Resources disease annotations
Evidence codes: IEA electronic annotation

A hereditary spastic paraplegia characterized predominantly by spasticity and muscle weakness of the lower limbs that has material basis in homozygous or compound heterozygous mutation in the ATP13A2 gene on chromosome 1p36.13.

Associated genes (1):
- atp13a2 (ATPase cation transporting 13A2): implicated via orthology, IEA based on ATP13A2 (Hsa)

Identifier: DOID:0112348
Synonyms: AUTOSOMAL RECESSIVE SPASTIC PARAPLEGIA TYPE 78; spastic paraplegia 78 autosomal recessive; SPG78
Parent terms: is a autosomal recessive disease; is a hereditary spastic paraplegia
